Organism: Canis lupus familiaris
Source: Gene Ontology annotations
Aspect: molecular function
Evidence codes: IEA electronic annotation

Genes annotated directly (3):
- SRD5A1 (steroid 5 alpha-reductase 1): enables, IEA
- SRD5A2 (steroid 5 alpha-reductase 2): enables, IEA
- SRD5A3 (steroid 5 alpha-reductase 3): enables, IEA

GO term: 3-oxo-5-alpha-steroid 4-dehydrogenase (NADP+) activity
Catalysis of the reaction: 3-oxo-5alpha-steroid + NADP+ = a 3-oxo-delta(4)-steroid + H+ + NADPH.
Identifier: GO:0047751
Parent terms: is a 3-oxo-5-alpha-steroid 4-dehydrogenase activity; is a enone reductase activity
